Transcription factor: BAZ2A (bromodomain adjacent to zinc finger domain 2A)
Species: Homo sapiens
Database: ChEA3, ARCHS4 co-expression library
Content: the 300 genes whose expression follows the factor's most closely across public RNA-seq samples

Co-expressed genes (300):
SRRM2, KMT2D, PRRC2A, PBX2, ACIN1, SF1, LENG8, KMT2B, SRCAP, KDM2A, HNRNPUL1, FBRS, POM121, ATXN2L, PRPF8, SUPT6H, KDM5C, HCFC1, BAG6, SEC16A, PRR12, TRRAP, DNM2, UBR4, MLLT6,
U2AF2, PCNX3, SF3A1, CIC, CPSF7, PRRC2B, IRF3, PPP6R1, SP1, MARK2, SYMPK, UPF1, RNF44, SMCR8, NUP210, ANKRD52, HUWE1, EP300, INPPL1, GRK2, SNRNP70, NBEAL2, ZMIZ2, GCN1, TCF20,
ILF3, HNRNPL, PRKCSH, FUS, SNRNP200, GIGYF1, SETD1A, BCL9L, ELF4, SREBF2, MINK1, REXO1, ATXN7L3, MKNK2, HIRA, MYO9B, PLCG1, LARP1, GANAB, CLASRP, KLF13, UBTF, MDC1, KHNYN, TAF15,
PTPN23, CREBBP, EEF2, EHBP1L1, NOP9, LDB1, RAPGEF1, SEPTIN9, STAT6, INTS1, BLTP2, WDTC1, CSNK1G2, PPP1R9B, SMG7, WNK1, PACS1, GLYR1, DCAF15, NCOR2, ARHGEF1, TMEM259, ARID1A, ARHGEF2, ISY1-RAB43,
CIZ1, MOGS, POM121C, IGF2R, DAZAP1, CHD3, CHD4, PATL1, ZSWIM8, ERF, CNOT3, TET3, SETD1B, DIAPH1, RAVER1, GATAD2A, TAOK2, DENND4B, SMG5, POLR2A, TYK2, SBNO2, TRIM25, MAML1, CRTC2,
HDAC7, CMTR1, ADAR, ZBTB7B, NACC1, MYH9, ANAPC2, CCDC88C, EIF4G1, FBRSL1, SH3BP1, CPSF1, SKI, CNOT1, ARAP1, CHERP, MCL1, HNRNPUL2-BSCL2, ZNF598, GTPBP1, HNRNPUL2, DDX17, ZNF865, ABCA7, TNRC18,
MED15, INCENP, ATXN1L, SYNGAP1, CSNK1D, CARM1, MBD6, CSK, IGHD1-1, IGHD1-14, IGHD1-20, IGHD1-26, IGHD1-7, IGHD1OR15-1A, IGHD1OR15-1B, IGHD2-21, IGHD4-11, IGHD4-17, IGHD4-23, IGHD4-4, IGHD4OR15-4A, IGHD4OR15-4B, IGHD5-12, IGHD5-18, IGHD5-24,
IGHD5-5, IGHD5OR15-5A, IGHD5OR15-5B, IGHD6-13, IGHD6-19, IGHD6-25, IGHD6-6, IGHD7-27, IGHVIII-22-2, TRBD1, TRDD1, TRDD2, TRDD3, NMTRS-TGA3-1, RERE, TRIM60P10Y, PIEZO1, ELOCP4, DDX42, TSPY21P, STRN4, ASXL1, GGA3, ZNF512B, IGHD3OR15-3A,
IGHD3OR15-3B, KRTAP5-14P, MEF2D, CABIN1, JADE2, ELOCP13, YWHAEP2, NUFIP2, RPL23AP42, FMNL1, ITPR3, PCBP2, TSPY16P, NEURL4, AKNA, FAM193B, NUMA1, MTND3P3, MTA1, SBF1, MED25, EML3, TLN1, GAK, DVL3,
ELOCP9, KDM3B, PHRF1, MED12, CDY8P, GTF3C1, IGHD2OR15-2A, IGHD2OR15-2B, DOT1L, TCF3, SLC6A6, XPO6, PRPF19, PKN1, SF3A2, TMC6, USP19, BRD2, ZC3H7B, SZRD1, MTA2, LASP1, RAB35, CAPN15, SPEN,
SETD5, NDOR1, RCC2, HDGF, MED13L, PABPC1, PKD1P1, ZNF646, FAM120A, MTND3P20, SUN2, RBM33, SRRT, TRIM28, XAB2, DDX39B, TRAF7, ULK1, CDK12, SCAF1, USP7, ZDHHC5, ANKRD11, LRCH4, SART1,
WDR26, ZNF609, RAI1, ATN1, IGKV2D-36, PITPNM1, GBF1, REPIN1, MAZ, ZNF41, CCAR2, AP3D1, PPP1R18, DLST, ABCC1, DIDO1, MAPKAPK2, UBA1, TGOLN2, ELOCP10, ELOCP34, SF3B2, ARHGEF18, CRAMP1, ENGASE
